# Paranoid Ideation

Organism: Homo sapiens
Source: Harmonizome dataset DisGeNET Gene-Disease Associations
Set type: disease
Association: gene-disease associations curated from genetic association studies
Measurement: genetic association by data aggregation from genome-wide association and other genetic association studies

Genes (9):
- IL1B (interleukin 1 beta)
- AKR1C4 (aldo-keto reductase family 1 member C4)
- SLC6A4 (solute carrier family 6 member 4)
- KRT7 (keratin 7)
- SCLY (selenocysteine lyase)
- SULT2A1 (sulfotransferase family 2A member 1)
- DBH (dopamine beta-hydroxylase)
- TAL1 (TAL bHLH transcription factor 1, erythroid differentiation factor)
- HSD3B2 (hydroxy-delta-5-steroid dehydrogenase, 3 beta- and steroid delta-isomerase 2)

Link: https://www.disgenet.org/browser/0/1/0/C0747249
